# regulation of defecation rhythm (GO:2000746)

Organism: Caenorhabditis elegans
Source: WormEnrichr library Coexpression Predicted GO Biological Process 2018
Set type: genes predicted for the term from their co-expression with genes already linked to it

Genes (126):
ace-2, acy-3, aex-3, alp-1, apa-2, atgp-1, B0198.3, bar-1, blmp-1, bre-1, C05C8.7, C14B9.2, C14H10.3, C38H2.2, camt-1, cccp-1, ceh-18, cfi-1, cpz-2, cst-2, deb-1, dep-1, dgk-1, dlk-1, dre-1,
dys-1, eef-1A.2, egl-10, egl-15, egl-19, egl-44, egl-8, emb-9, eps-8, exc-5, exc-7, F43B10.1, F54D1.6, fbl-1, fut-8, gbb-1, gid-2, gon-1, grh-1, haf-4, haf-9, hda-4, hif-1, hlb-1, jac-1,
jnk-1, jph-1, K02G10.5, kcc-2, kin-1, kin-2, kpc-1, let-2, let-805, lfe-2, lin-14, lin-17, lin-2, madd-2, mans-2, mca-3, mnr-1, mrp-1, ncr-1, nep-2, nhl-1, nhx-2, nhx-8, nhx-9, nid-1,
nkb-1, par-1, pat-2, pat-4, pcp-1, pde-4, pde-6, plc-1, plx-2, ptp-3, R07E3.1, rpm-1, rrc-1, shn-1, slo-1, sma-5, sma-9, smp-2, soc-2, sup-37, syd-1, syg-1, T04B8.5, tax-6, tln-1,
tpa-1, trak-1, tub-2, uig-1, unc-13, unc-14, unc-2, unc-36, unc-43, unc-44, unc-49, unc-52, unc-53, unc-64, unc-68, unc-70, unc-73, unc-82, unc-83, unc-9, vab-10, vab-19, vha-20, ZC190.4, zfh-2,
zoo-1
